CRMA (Homo sapiens): relations recorded in MSigDB transcription factor motif sets

CRMA has its expression controlled by REPIN1; YY1; ZNF384.